Disease: Supragingival dental plaque
Species: Homo sapiens
Database: DisGeNET, all sources
UMLS: C0399452
Class: Disease or Syndrome

Score below 0.1, mostly text-mined (9):
LPO, IL1B, LYZ, NDUFAB1, TAC1, TLR2, TLR4, CPAT1, CPP
